Organism: Homo sapiens
Source: miEAA, NPInter mature

microRNAs (33):
hsa-miR-1285-3p, hsa-miR-34c-3p, hsa-miR-412-3p, hsa-miR-1248, hsa-miR-27a-3p, hsa-miR-539-5p, hsa-miR-92a-1-5p, hsa-miR-513a-3p, hsa-miR-103a-2-5p, hsa-miR-30b-3p, hsa-miR-501-3p, hsa-miR-30a-3p, hsa-miR-500a-3p, hsa-miR-942-5p, hsa-miR-92b-3p, hsa-miR-502-3p, hsa-miR-340-3p, hsa-miR-32-3p, hsa-miR-30e-3p, hsa-miR-363-3p, hsa-miR-3130-3p, hsa-miR-578, hsa-miR-25-3p, hsa-miR-4325, hsa-miR-526b-3p,
hsa-miR-367-3p, hsa-miR-612, hsa-miR-22-3p, hsa-miR-1264, hsa-miR-3158-3p, hsa-miR-30d-3p, hsa-miR-30c-1-3p, hsa-miR-3065-3p

microRNA set: PWP1
